cortical visual impairment
Homo sapiens, Harmonizome dataset HPO Gene-Disease Associations

Link: http://compbio.charite.de/hpoweb/showterm?id=HP:0100704
Set type: phenotype
Association: gene-phenotype associations by mapping disease genes to disease phenotypes
Measurement: association by data aggregation

Genes (16):
CHMP1A AMPD2 CACNA1D SHANK3 ST3GAL5 NAGA POLG2 ASNS POLG DPM1 TIMM8A PIGA SCN1A SLC25A1 DOCK7 PDSS2
